permanent neonatal diabetes mellitus
Saccharomyces cerevisiae S288C, Alliance of Genome Resources disease annotations

A neonatal diabetes that has material basis in homozygous mutation in the glucokinase gene (GCK), heterozygous mutation in the KCNJ11 and INS genes, or by heterozygous or homozygous mutation in the ABCC8 gene.

Identifier: DOID:0060639
Synonyms: PDMI; permanent diabetes mellitus, of infancy; permanent neonatal diabetes mellitus (PNDM); PNDM
Parent terms: is a autosomal dominant disease; is a autosomal recessive disease; is a neonatal diabetes mellitus
Evidence codes: IEA electronic annotation

Associated genes (5):
- EMI2 (putative glucokinase): implicated via orthology, IEA based on GCK (Hsa)
- GLK1 (glucokinase): implicated via orthology, IEA based on GCK (Hsa)
- HXK1 (hexokinase 1): implicated via orthology, IEA based on GCK (Hsa)
- HXK2 (hexokinase 2): implicated via orthology, IEA based on GCK (Hsa)
- VMR1 (putative ATP-binding cassette multidrug transporter VMR1): implicated via orthology, IEA based on ABCC8 (Hsa)
